Relations of Homo sapiens PRPF38A in curated interaction databases, through Pathway Commons

PRPF38A interacts with ACER3 (BioGRID) [PMID 33961781]; ANAPC15 (BioGRID) [PMID 33961781]; ANKRD50 (BioGRID) [PMID 33961781]; ANLN (BioGRID) [PMID 31586073]; AP2M1 (IntAct/BioGRID) [PMID 32296183]; AP3B1 (IntAct/BioGRID) [PMID 27173435]; APP (BioGRID) [PMID 21832049]; ARHGAP11A (IntAct/BioGRID) [PMID 32203420]; C1orf35 (BioGRID) [PMID 24981860]; CCNL1 (BioGRID) [PMID 24981860]; CDC14B (IntAct/BioGRID) [PMID 27880917]; CFAP20 (IntAct/BioGRID) [PMID 27173435]; CHERP (IntAct/BioGRID) [PMID 22365833]; CHMP4B (BioGRID) [PMID 31586073]; CIT (BioGRID) [PMID 31586073]; CLK1 (BioGRID) [PMID 26167880, 34133714]; CLK2 (IntAct/BioGRID) [PMID 25416956, 34133714]; CPSF7 (BioGRID) [PMID 24981860]; CSNK1D (BioGRID) [PMID 24981860]; CSNK2A1 (IntAct/BioGRID) [PMID 22113938, 26344197]; CSNK2B (BioGRID) [PMID 26344197]; CTTN (BioGRID) [PMID 24981860]; CYCS (BioGRID) [PMID 33961781]; DCPS (BioGRID) [PMID 29478914]; DDX41 (IntAct) [PMID 25920683].
PRPF38A interacts with DDX42 (BioGRID) [PMID 24981860]; DHX8 (IntAct/BioGRID) [PMID 22365833]; DLST (IntAct/BioGRID) [PMID 29128334]; DNAAF2 (IntAct/BioGRID) [PMID 27173435]; DVL3 (IntAct/BioGRID) [PMID 32296183]; E2F4 (BioGRID) [PMID 35253629]; E2F5 (IntAct/BioGRID) [PMID 27173435]; ECT2 (BioGRID) [PMID 31586073]; EED (BioGRID) [PMID 24457600]; EIF4A3 (BioGRID) [PMID 29395067]; ELOVL5 (BioGRID) [PMID 33961781]; ESR1 (IntAct/BioGRID) [PMID 31527615]; ESR2 (BioGRID) [PMID 29509190]; EZH1 (BioGRID) [PMID 33961781]; FAM76A (BioGRID) [PMID 24981860]; FAM76B (BioGRID) [PMID 24981860]; FDCSP (BioGRID) [PMID 33961781]; FIP1L1 (BioGRID) [PMID 24981860]; FOLR1 (BioGRID) [PMID 34185411]; GAGE2D (BioGRID) [PMID 33961781]; GAGE8 (BioGRID) [PMID 33961781]; GPATCH4 (BioGRID) [PMID 24981860]; GTF3C1 (IntAct/BioGRID) [PMID 16169070]; H2AJ (BioGRID) [PMID 33961781]; H2BC17 (IntAct/BioGRID) [PMID 27173435].
PRPF38A interacts with H4C1 (BioGRID) [PMID 30804502]; H4C11 (BioGRID) [PMID 30804502]; H4C12 (BioGRID) [PMID 30804502]; H4C13 (BioGRID) [PMID 30804502]; H4C14 (BioGRID) [PMID 30804502]; H4C15 (BioGRID) [PMID 30804502]; H4C16 (BioGRID) [PMID 30804502]; H4C2 (BioGRID) [PMID 30804502]; H4C3 (BioGRID) [PMID 30804502]; H4C4 (BioGRID) [PMID 30804502]; H4C5 (BioGRID) [PMID 30804502]; H4C6 (BioGRID) [PMID 30804502]; H4C8 (BioGRID) [PMID 30804502]; H4C9 (BioGRID) [PMID 30804502]; HNRNPCL1 (BioGRID) [PMID 33961781]; HNRNPCL2 (BioGRID) [PMID 33961781]; IFI16 (BioGRID) [PMID 25693804]; IFI27L1 (BioGRID) [PMID 33961781]; IFI6 (BioGRID) [PMID 33961781]; JMJD6 (IntAct/BioGRID) [PMID 21555454, 23455924, 28514442, 33961781]; JPH3 (BioGRID) [PMID 33961781]; KIF14 (BioGRID) [PMID 31586073]; KIF20A (BioGRID) [PMID 31586073]; KIF23 (BioGRID) [PMID 31586073]; KIN (BioGRID) [PMID 24140279].
PRPF38A interacts with LGI3 (BioGRID) [PMID 34133714]; LINC02910 (BioGRID) [PMID 33961781]; LMNA (IntAct/BioGRID) [PMID 29568061]; LRPAP1 (BioGRID) [PMID 24981860]; LUC7L2 (BioGRID) [PMID 34133714]; MALL (BioGRID) [PMID 33961781]; MAPK6 (IntAct/BioGRID) [PMID 21900206]; MECP2 (BioGRID) [PMID 24981860]; MEPCE (BioGRID) [PMID 24981860]; MFAP1 (IntAct/BioGRID) [PMID 24981860, 26186194, 26344197, 27173435, 28514442, 33961781]; MIB1 (BioGRID) [PMID 31462741]; MYC (BioGRID) [PMID 29467282, 30415952]; MYORG (IntAct/BioGRID) [PMID 28514442]; NCBP3 (IntAct) [PMID 32960270]; NKAPD1 (IntAct/BioGRID) [PMID 28514442, 33961781]; NOPCHAP1 (IntAct/BioGRID) [PMID 27173435]; NR2C2 (BioGRID) [PMID 30463901]; NSRP1 (BioGRID) [PMID 24981860]; NUDT21 (BioGRID) [PMID 24981860]; NUFIP2 (BioGRID) [PMID 24981860]; NUPR1 (BioGRID) [PMID 32780723]; NXF1 (BioGRID) [PMID 29395067]; PDHA1 (IntAct/BioGRID) [PMID 29128334]; PEA15 (BioGRID) [PMID 33961781]; PIP4K2A (BioGRID) [PMID 24981860].
PRPF38A interacts with PIP4K2C (BioGRID) [PMID 24981860]; POLA2 (IntAct/BioGRID) [PMID 16169070]; PPIG (IntAct/BioGRID) [PMID 22365833]; PPIL4 (BioGRID) [PMID 24981860]; PPP1R10 (BioGRID) [PMID 24981860]; PRC1 (BioGRID) [PMID 31586073]; PRMT5 (IntAct/BioGRID) [PMID 23455924]; PRP4K (BioGRID) [PMID 24981860]; PRPF40A (BioGRID) [PMID 24981860]; PSENEN (BioGRID) [PMID 33961781]; PSPC1 (BioGRID) [PMID 24981860]; PTP4A3 (BioGRID) [PMID 33961781]; PYHIN1 (BioGRID) [PMID 28077445]; RAD18 (BioGRID) [PMID 31076518]; RAF1 (BioGRID) [PMID 36244648]; RBM25 (BioGRID) [PMID 24981860]; RBM39 (IntAct/BioGRID) [PMID 22365833, 28302793]; RBX1 (BioGRID) [PMID 33961781]; RDX (BioGRID) [PMID 34133714]; RNPS1 (IntAct/BioGRID) [PMID 22365833]; RPL29 (BioGRID) [PMID 24981860]; RPS13 (IntAct/BioGRID) [PMID 27173435]; SAA1 (BioGRID) [PMID 33961781]; SDCBP (IntAct/BioGRID) [PMID 25416956]; SDCBP2 (IntAct/BioGRID) [PMID 25416956, 31515488, 32296183].
PRPF38A interacts with SDHAP2 (BioGRID) [PMID 33961781]; SEC13 (IntAct/BioGRID) [PMID 26186194, 28514442, 33961781]; SLITRK2 (BioGRID) [PMID 33961781]; SNIP1 (BioGRID) [PMID 30404004]; SNRNP70 (BioGRID) [PMID 29802200]; SNRPC (BioGRID) [PMID 35271311]; SP100 (IntAct/BioGRID) [PMID 24981860]; SPAG1 (IntAct/BioGRID) [PMID 27173435]; SPCS1 (BioGRID) [PMID 33961781]; SQSTM1 (BioGRID) [PMID 30581152]; SRPK1 (IntAct/BioGRID) [PMID 22365833, 23602568, 32707033]; SRPK2 (IntAct/BioGRID) [PMID 22365833, 23602568, 25416956, 26167880, 32707033, 33961781 and 1 more]; SRPK3 (IntAct/BioGRID) [PMID 32707033]; SRRM4 (BioGRID) [PMID 34133714]; SRSF3 (IntAct/BioGRID) [PMID 22365833, 27173435]; SRSF4 (IntAct/BioGRID) [PMID 22365833]; SRSF5 (IntAct/BioGRID) [PMID 27173435]; SRSF6 (IntAct/BioGRID) [PMID 27173435]; SRSF7 (IntAct/BioGRID) [PMID 32296183]; SRSF8 (BioGRID) [PMID 34133714]; SUMO1 (BioGRID) [PMID 33961781]; TACO1 (BioGRID) [PMID 24981860]; TAF2 (BioGRID) [PMID 24981860]; TMA16 (BioGRID) [PMID 24981860]; TMEM14B (BioGRID) [PMID 33961781].
PRPF38A interacts with TMSB4Y (BioGRID) [PMID 33961781]; TOX4 (BioGRID) [PMID 24981860]; TP53BP1 (IntAct/BioGRID) [PMID 27173435]; TPX2 (BioGRID) [PMID 33961781]; TRIM28 (BioGRID) [PMID 29955894]; TRIM67 (BioGRID) [PMID 36215168]; TSSC4 (BioGRID) [PMID 28561026]; U2AF1 (IntAct/BioGRID) [PMID 22365833]; UBE2O (BioGRID) [PMID 36273042]; UBE2V2 (BioGRID) [PMID 33961781]; UBL5 (IntAct) [PMID 25092792]; UQCR11 (BioGRID) [PMID 33961781]; USP54 (BioGRID) [PMID 33961781]; WDR70 (IntAct/BioGRID) [PMID 27173435]; XPO1 (BioGRID) [PMID 26673895]; YY1 (BioGRID) [PMID 24981860]; ZBTB2 (BioGRID) [PMID 33301849]; ZC3H18 (BioGRID) [PMID 29298432]; ZCCHC10 (IntAct/BioGRID) [PMID 22365833]; ZRANB1 (BioGRID) [PMID 35944360].